Organism: Gallus gallus
Source: Gene Ontology annotations
Aspect: molecular function
Evidence codes: IEA electronic annotation

Genes annotated directly (3):
- L3MBTL2 (L3MBTL histone methyl-lysine binding protein 2): enables, IEA
- NCAPD3 (non-SMC condensin II complex subunit D3): enables, IEA
- NCAPG2 (non-SMC condensin II complex subunit G2): enables, IEA

GO term: histone H4K20me1 reader activity
A histone reader that recognizes a histone H4 monomethylated at lysine 20.
Identifier: GO:0140117
Parent terms: is a histone H4 reader activity
